Organism: Mus musculus
Source: Mouse Genome Informatics, Mammalian Phenotype annotations of single-gene genotypes

Genes whose perturbation gives this phenotype (6):
- Grip1 (glutamate receptor interacting protein 1): Grip1<eb>/Grip1<eb>
- Trp63 (transformation related protein 63): Trp63<tm1Fmc>/Trp63<tm1Fmc> PMID:12368184; Trp63<tm1.1(cre)Ssig>/Trp63<tm1.1(cre)Ssig> PMID:23620512; Trp63<m1Mhda>/Trp63<m1Mhda>
- Fgf10 (fibroblast growth factor 10): Fgf10<tm1Wss>/Fgf10<tm1Wss> PMID:9784490; Fgf10<tm1Ska>/Fgf10<tm1Ska> PMID:11062007; Fgf10<Mhdaaey17>/Fgf10<Mhdaaey17> PMID:19407009; 2 more
- Ptpn6 (protein tyrosine phosphatase, non-receptor type 6): Ptpn6<me>/Ptpn6<me> PMID:2884254
- Wnt3 (WNT family member 3): Wnt3<tm1Brd>/Wnt3<tm1Brd> PMID:10431240; Wnt3<tm1Amc>/Wnt3<tm1Amc> PMID:12569130
- Fgfr2 (fibroblast growth factor receptor 2): Fgfr2<tm3Dsn>/Fgfr2<tm3Dsn> PMID:11180951; Fgfr2<tm2.1Lni>/Fgfr2<tm2.1Lni> PMID:12135917; Fgfr2<tm3Lni>/Fgfr2<tm3Lni> PMID:15340846; 3 more

Further genes annotated to more specific terms (3):
Shh, srn, Wnt3a

Phenotype: decreased limb number
a reduction in the number of the projecting paired appendages of an animal trunk, used in particular for movement and grasping
Identifier: MP:0000549
Parent terms: is a abnormal limb morphology
Child terms with annotated genes: absent forelimb (3); absent hindlimb (6)
